Organism: Rattus norvegicus
Source: miRecords validated targets

Validated targets (1):
- Kras (KRAS proto-oncogene, GTPase): PMID 21720271

microRNA: rno-miR-208
